# negative regulation of retrograde protein transport, ER to cytosol (GO:1904153)

Organism: Mus musculus
Source: miEAA, GO Annotations indirect mature

microRNAs (11):
- mmu-miR-344e-3p
- mmu-miR-467f
- mmu-miR-410-3p
- mmu-miR-181a-5p
- mmu-miR-466f-3p
- mmu-miR-17-5p
- mmu-miR-669c-3p
- mmu-miR-466q
- mmu-miR-24-3p
- mmu-miR-344d-3p
- mmu-miR-223-3p
